# Rpa1 (replication protein A1)

Organism: Mus musculus
Source: ChIP-Atlas target genes
Method: ChIP-seq peaks within 1 kb of the transcription start site, averaged over public experiments; at most 1,000 genes are listed

Genes ranked by mean peak score (1000):
Klra1, Vmn2r15, Prame62, Hdac10, Ydjc, Ccdc116, Or10d1b, Sstr4, Sspn, Vamp1, Or4f6, Vmn2r112, Or6b6, Adam1a, Or2b2b, Prox2, Asmt, Uba1, Catsper3, Hsd17b3, Ltk, Or4f53, Samd3, Clec1a, Or8g35,
Emc2, Mageb16, Rps29, Or2aj6, Syne1, Rhov, Stk4, Coq5, Fam53c, Vmn1r227, Ccdc85c, Oasl1, Lipa, Crebzf, Arl14epl, Emid1, Tm4sf1, Rxrg, Cln8, Fyco1, Arid5a, Mtrnr2l7, Polr2a, Nms, Sfi1,
Fos, Nop58, Flcn, Or2z2, Pparg, Slc35e2, Dynlt2a2, Dynlt2a3, H3c6, Tcte3, Ermardl1, Mrpl45, Slbp, Mphosph9, Mtrfr, Ermardl2, Ankrd13a, Zfand3, Rlf, Rdm1, Gtf3c6, Mlst8, Akt2, Cspp1, Cops5,
Pdik1l, Nub1, Tcf4, Esrrg, Vmn2r4, Uhmk1, Fus, Dut, Clec7a, Vti1b, Lax1, Micos10, Alyref2, Ddx50, Rnasek, Unk, Tfrc, Setdb1, Tex14, Smarca5, Phrf1, Abraxas1, Krtap1-4, Prkdc, Mcm4,
Prdx2, Mgam, Stag3, Gpc2, Zfp963, Asah1, Tsku, Eapp, Sde2, Npm1, Bbs2, Nol8, Cenpp, Nckap5, Cnot6, Dohh, Ropn1, Taf13, Vmn2r22, Zfp868, Cept1, Son, Gart, Rita1, Ddx54,
Uchl1, Ubr4, Kifc1, 1700006A11Rik, Tti2, Por, Adgrv1, Thg1l, Prdm10, Saysd1, Srsf7, Fau, Ccdc152, P4ha1, Morn2, Dhx57, Rpn1, Zfp959, Prpf40a, Calu, Arl6ip6, Gm33989, Taf15, Anapc10, Abce1,
Nr3c2, Dguok, Zfp119a, Calm2, Ubfd1, Ears2, Ptdss1, Mterf3, Fam169b, Nudt1, H4f16, Eef2k, AU041133, Tigd5, Eef1d, Rmnd5a, Atad2, Napa, Rpl9, Lias, Hdac2, Tex19.1, Actr3, Paxip1, Trmo,
Ccm2, Hecw1, Gatb, Amacr, Snrnp70, Pgam1, Pacrgl, H3c15, H3c14, Rapgef6, Ptov1, Eed, Tubd1, Rps6kb1, Urgcp, Rbm33, Psip1, Eif4g2, Sugp2, Armc6, Pnp, Arl15, U2surp, Noct, Lcmt2,
Mapda, Ints10, Mat2a, Get3, Cenpu, Rsrp1, Canx, Dnmt1, Rcl1, Ufsp2, Cfap96, H4c14, Ppm1l, Hnrnpab, Pemt, Snw1, Glipr2, Gm5458, Rbpms, H4c3, Abhd11, Ifrd1, Zfp119b, Srsf2, Mfsd11,
Trmt112, Prdx5, Birc2, Ostm1, Ndufa2, Ik, Fam227a, Cby1, Rpl3, Slc9a1, Rpl28, H3c7, H2ac19, H2ac18, G3bp1, Ptcd2, Mrps27, Prkci, Smu1, Ralbp1, Poldip3, Zfp217, Trak2, Smc3, Tada3,
Kansl1, Arpc4, Dnajb9, Pole4, Frat2, Ddx11, Cdiptos, Cdipt, Zfp433, Wasl, Gm32687, Cndp2, Ddx5, Cep95, Casp6, Aqp11, Naaa, Cmc2, Cenpn, Kdm5a, Oga, Sash1, Caprin2, Wdr4, Qrsl1,
Phactr4, Nudt15, Fnta, Dgat2, Hnrnph1, Znfx1, Ubb, Pcbp2, Skp1, Nabp1, Smndc1, Aldh3a2, Rpusd4, Sir2l1, Rpl27, Nmt1, Cdc42, Thumpd3, Commd1, Gm3739, Cdadc1, Akr1c21, Rpl41, Diaph1, C87436,
Atp6v0c, Srsf5, Ppia, Kifc5b, H4c12, Gtf2a1, Pnn, Aunip, Add3, Sgf29, Myl12a, Srsf1, Serpinb6a, Ccdc12, Fa2h, Trmt10a, Mttp, Cdk2ap2, Hmgb2, H3f3b, H1f2, BC005537, Gca, Lrpprc, Immt,
Fkbp3, Frat1, Sec62, Mphosph10, Mcee, Slc41a1, H4c8, Thrap3, Gtpbp10, Taf4b, Madd, Cltc, Cdk5rap1, Gm1070, Spg11, Hectd4, Dnajb1, Ssbp1, Tent2, Nubp1, Atf7, Rab7, Pcm1, Utp18, Tpp2,
Mbtd1, Stmn1, Ddx55, Arl2, Topors, Tzmp1, Sil1, Rad21, Anapc15, Srek1ip1, Nup214, Cwc27, Atp5mc1, Zc3h6, Slc6a9, H4c18, Ctdp1, Zc3h8, Ube2d3, Arl6ip1, Plch1, Sowahc, Septin10, Cdt1, Rack1,
Hspa5, Glul, Gls, Zfp11, Atp1b2, Narf, Tyw3, Cryz, Rnps1, Rab8a, Nup50, Ccdc174, Alg14, Wnk1, Tti1, Rprd1b, Pigg, H2ax, Epc1, Fbxo33, Rps12, Psma2, Mrpl32, Adnp, Slc25a4,
Bcl2l2, Rpn2, Mroh8, Rpl18a, Ncstn, Pmvk, Calm3, Rps28, Ndufa7, Kpna4, Tbrg4, Nmral1, Polr2b, Noa1, Gm2237, Ahi1, Tmpo, Hspa9, Lactb2, Errfi1, Set, Raver1, Ppp1r3c, Klf10, Tfpt,
Prpf31, Mrpl11, Nras, Mrm2, Pcna, Chmp3, Gpr108, Rab1a, Naxe, Grcc10, Frmd6, Actb, Serbp1, Rab1b, Trappc2b, Zfp869, Nfe2l1, Kdm3a, Dlg3, Rps5, Jpt1, Hinfp, Gemin6, Rbm8a, Pdap1,
Ogdh, Cap1, Bud31, Mtmr14, Mrps33, Srxn1, Usp9x, Tbrg1, Rad23a, Atrnl1, Mbtps1, Got2, Ankrd11, Rbms1, Mblac1, Bcas2, Gspt1, Pde7b, Safb2, Safb, Vmn1r67, Srr, Smg6, Smg5, Smarcal1,
Nek6, Zfp619, Hnrnpa2b1, Tial1, Cnot1, Hemk2, Cbx5, Ppwd1, Cenpk, Zc3h18, Hexim1, Dcp1a, Ppp1r8, Med6, Impdh2, Mmadhc, Pcyox1, Atp6v0d1, Ppp1r10, Mrps18b, H2bc4, H2ac6, Dedd2, Cnot4, Rad23b,
Morf4l1, Naxd, Nop14, Grk4, Tsga10, Cct4, Wdr59, Hmgn1, Srsf3, Pelo, Calr, Uqcrh, Pik3r3, Mtr, Lrrc41, Ttc14, Dhx32, Ywhag, Sphk2, Rpl18, Pgrmc2, Rpl21, Pabpc1, H3c13, H2bc18,
Khk, Mlf2, Hint3, Nek3, Txn1, Inava, Ggct, Farsa, Bcap31, Abcd1, Krt42, Abhd16a, Selenow, Haus4, Sigmar1, Raf1, Ubap2, Sfpq, Rhox3h, Try10, Pts, Pop7, Nphp4, Kcnab2, Uspl1,
Btrc, Cul3, Cdk5rap2, Prdx1, Laptm4a, Setdb2, Gm45935, Cab39l, Akirin1, Zc3h10, Ywhae, Trip13, Psmc4, Cdc42se2, Brd9, Tomt, Lamtor1, Gnas, Cd164, Abi1, Gid4, Fah, Birc5, Arrdc2, H4c4,
Sod2, Ppp1r15b, Dpy30, Cpsf1, Ttk, Mtf2, Jtb, Cct5, Atpsckmt, Asph, Zcwpw1, Pan2, Kat8, Fam117b, Prr12, Senp8, Prmt5, Myo9a, U2af2, Snx5, Mgme1, Pmf1, Gmfg, Cryzl2, Vdac3,
Rad17, Arrdc4, Mrpl35, Krtap13-21, Tsacc, Prpf3, Cct3, Vapa, H2al1j, Gabpb2, Ppp2ca, Pkm, Styxl1, Psmc6, Mdh2, Zcwpw2, Eif4a1, Azi2, Zbtb3, Stard6, Prkn, Pacrg, Hmox1, Ermard, Clpb,
4930503L19Rik, Zfp94, Mettl25, Gemin4, Dnajc16, Dbil5, Ccdc59, Tmx3, Nufip2, Cox18, Actr10, Rps3, Ankrd17, Scaf1, Cand1, Srd5a1, Rpl34-ps1, Rpl34, Nsun2, 9430015G10Rik, Psmb2, Nup93, Wdr11, Rhbdd3, Napepld,
Ewsr1, Clk4, BC049762, Ankrd37, Mfsd8, Ndufb1, Cpsf2, Zbtb40, Ptrhd1, Cenpo, Cdkn1a, Rtn4, Gpr19, Cep295, Psme3, Zfp638, Ints3, Mrps11, Mrpl46, D2hgdh, Nsun3, Lsg1, Chd8, Pip4p1, Ergic2,
Saxo6, Usp8, Stam, Kbtbd8, Dux, Acly, Myo10, Rbm18, Mrrf, Ing1, Hjurp, A730008H23Rik, Smarca4, Ipo13, 1110004F10Rik, Zbed4, Ubxn7, Zfp873, Polr3b, Drg1, Cox16, Ptp4a2, Dennd4b, Ccnf, Hdgf,
Dync1i2, Clcc1, Atf2, Akip1, P4hb, Or8b49, H4c6, Dgcr8, Rabl3, Gtf2e1, Syn1, Snrpa, BC024978, Mak16, Get1, Polr1has, Polr1h, Xrra1, Tigar, Spcs2, Rbm25, Gm3667, Ndufaf3, Maea, Cdk11b,
Ccna2, Psmg2, Pip5k1c, Gpx1, Cep76, Uqcc1, Ttc41, Pa2g4, Hsp90b1, Cactin, Zfp941, Oard1, Nfya, Mre11a, Hnrnpa1, Ankrd49, Zgrf1, Phf5a, Larp7, Ist1, Dck, Aco2, Eef1a1, Capn15, Nprl3,
H1f4, Cdkl2, Elp6, Cops3, Pcmtd1, Smarcc1, Rnpc3, Chordc1, Zmym6, Nr1d1, Lin9, Zfp42, Ranbp2, Lonp2, H3c3, Zfp1001, Them6, Rnf103, Rhox2h, Atg16l2, Zfp143, Uros, Trmt10c, Cdc50a, Kdm6a,
Bccip, Atxn2, Zfat, Mdc1, Cenpw, Samtor, Trmt1, Polg, Gnb1l, Usp3, Ddx21, Spdl1, Kdm4d, Cwc15, Eloc, 2410002F23Rik, Calr3, 1700030K09Rik, Tmem260, Rbm39, Mapk7, Fbxw11, Morc3, Mcm7, Ap4m1,
Ccnyl1, Ubc, Tpr, Odr4, Hsf1, Bop1, Zmynd19, H1f3, Cdk7, Smg1, Dars2, B4galt3, Atg101, Rab6a, H2bc6, Esco1, Slc35b1, Rab5c, Polr2d, Iqch, Brip1, Aagab, Ngrn, Ttc32, Maz,
Eif1, Ankhd1, Togaram1, Sf3a2, Plekhj1, Klhl28, Traf7, Rbm26, Rab33b, Ndufa10, Ptprf, H2-Q8, H2-Q6, Vcl, Rabggta, Arhgap12, Zswim3, Setd4, Ranbp3, Letm2, Acot8, Rev3l, H2bc9, Fdxacb1, Cfap68,
Zranb1, Mis12, Hnrnpf, Derl2, Angel1, Rab4b, Tmem43, Rpl37a, Fnbp4, Eif5a, Chchd4, Rpl22, Copa, Wdr45b, Snx17, Eif2b4, Ppp2r1a, Plaa, Lztr1, Thap1, Slc25a39, Ncoa4, Ints13, Fgfr1op2, Eif3a,
Utp3, Crls1, Trim23, Trappc13, Shld3, Ptpa, Nedd8, Gmpr2, Fignl1, Crat, Coq7, Eif5, Rfesd, Osgep, Gpn3, Fam216a, Apex1, Sec11a, Rxylt1, Trim41, Utp15, Hilpda, Ankra2, Nxf3, Metap1d,
Mrps18a, Katnb1, Dusp3, Cpsf4l, Atp6v1f, Kbtbd7, Dsc2, Trap1, Scrn3, Cirsr, Slc3a2, Fubp1, Dnajb4, Washc2, Psph, Nfyc, Cct6a, Zfp384, Ssu72, Slc25a3, Rpl12, Lrsam1, Lrrc57, Haus2, Sptbn1,
Rad18, Cep20, Taf1d, Spring1, Rnft2, Ctsl, Calcoco1, Armc1, Bkgd, Zfp866, Iars1, Cbx3, B2m, Atxn2l, Txnl4a, Ptp4a1, Naa12, Arf1, Scfd1, Palld, Ippk, Hadhb, Hadha, Wwox, Pcnx4,
Riok2, Cks2, Slirp, Nrp, Fchsd2, Alkbh1, Pygo2, Map3k3, Khdrbs1, Cc2d1a, Brme1, Skap2, Ipo7, Dhodh, Celsr3, Thoc1, Tbc1d17, Ptpn4, Cstf3, Akt1s1, Sertad3, Mtif2, Hsp90aa1, Fntb, Sertad2,
Oaz1, Eno1, Ccdc126, Slc39a3, Sack1g, Abhd10, Zfp213, Tubg1, Timm17b, Swi5, Retreg3, Pqbp1, Golga2, Srebf1, Srd5a3, Hnrnpr, Cep63, Ccar1, Anapc13, Slc25a26, Rab14, Gramd2a, Eif3b, Snx11, Ndufaf5
